# calcium import into the mitochondrion

Organism: Homo sapiens
Source: Gene Ontology annotations
Aspect: biological process
Evidence codes: IBA biological aspect of ancestor; IDA direct assay; IEA electronic annotation; IMP mutant phenotype; ISS sequence or structural similarity; NAS non-traceable author statement

A process in which a calcium ion (Ca2+) is transported from the cytosol into the mitochondrial matrix.

Genes annotated directly (13):
- MCUR1 (mitochondrial calcium uniporter regulator 1): involved in, IMP PMID:26445506; IMP PMID:27184846; IBA
- MCU (mitochondrial calcium uniporter): involved in, IDA PMID:22925203; IMP PMID:23755363; NAS PMID:24514027; IDA PMID:29954988; 10 more
- MICU3 (mitochondrial calcium uptake 3): involved in, IDA PMID:29725115; NAS PMID:31862210; IBA; IEA
- MICU1 (mitochondrial calcium uptake 1): involved in, NAS PMID:24514027; IMP PMID:26903221; IDA PMID:27642082; IDA PMID:28615291; 13 more
- HSPA9 (heat shock protein family A (Hsp70) member 9): involved in, ISS; IEA
- VDAC1 (voltage dependent anion channel 1): involved in, ISS
- ITPR1 (inositol 1,4,5-trisphosphate receptor type 1): involved in, ISS
- MICU2 (mitochondrial calcium uptake 2): involved in, IMP PMID:26903221; IDA PMID:28615291; IDA PMID:30699349; IDA PMID:31397067; 8 more
- MAIP1 (matrix AAA peptidase interacting protein 1): involved in, IMP PMID:27642048
- MCUB (mitochondrial calcium uniporter dominant negative subunit beta): involved in, NAS PMID:31533452; IBA
- SMDT1 (single-pass membrane protein with aspartate rich tail 1): involved in, IMP PMID:22925203; NAS PMID:24514027; IMP PMID:27099988; IMP PMID:27642048; 9 more
- AFG3L2 (AFG3 like matrix AAA peptidase subunit 2): involved in, IMP PMID:27642048
- SLC25A23 (solute carrier family 25 member 23): involved in, IMP PMID:24430870

Complexes and other annotated entities (4):
- Mitochondrial calcium uniporter complex, MICU1-MICU3 variant: involved in, NAS PMID:31862210
- Mitochondrial calcium uniporter complex, MICUB variant: involved in, NAS PMID:31533452
- Mitochondrial calcium uniporter complex, MICU1-MICU2 variant: involved in, IDA PMID:32494073
- Mitochondrial calcium uniporter complex, MICU1 variant: involved in, NAS PMID:24514027

Identifier: GO:0036444
Synonyms: calcium ion transmembrane import into mitochondrion; mitochondrial calcium uptake
Parent terms: is a mitochondrial calcium ion transmembrane transport
